microRNA set: eye photoreceptor cell differentiation
Species: Homo sapiens
Database: miEAA, miRPathDB GO Biological process mature

microRNAs (2):
- hsa-miR-140-5p
- hsa-miR-223-3p
